calcipotriol
Homo sapiens, Probes & Drugs

Targets (11):
- PTGS2 (prostaglandin-endoperoxide synthase 2): biochemical pActivity 5.02
- PGR (progesterone receptor): biochemical pActivity 4.7
- VDR (vitamin D receptor): agonist, antagonist; biochemical pActivity 9.3; drug target
- ADORA3 (adenosine A3 receptor): biochemical pActivity 4.92
- NR1I2 (nuclear receptor subfamily 1 group I member 2): biochemical pActivity 5.17
- HTR1A (5-hydroxytryptamine receptor 1A): cellular pActivity 4.57
- AR (androgen receptor): biochemical pActivity 4.55
- SLC6A4 (solute carrier family 6 member 4): biochemical pActivity 4.8
- PTGS1 (prostaglandin-endoperoxide synthase 1): biochemical pActivity 5.66
- ADRA1A (adrenoceptor alpha 1A): biochemical pActivity 4.54
- SLC6A2 (solute carrier family 6 member 2): biochemical pActivity 4.7
